# Brain - Cerebellar Hemisphere Male 20-29

Organism: Homo sapiens
Source: Enrichr library GTEx Tissues V8 2023
Set type: genes expressed above or below average in a tissue or tissue sample
Resource: https://gtexportal.org/home/

Up-regulated or higher (100):
GRIK2, ZNF521, CAMK4, ZIC4, BTBD3, CA10, TENM1, GABRA6, PCDHA8, ADAM22, ZIC1, SSTR2, MMP24, SRGAP2, RIMS1, ADAM11, KCNJ3, PLK5, KCNA1, PKIB, TRIM67, XKR7, CCDC177, RELN, CNTN6,
ZIC2, PPFIA4, MAB21L1, CBLN3, SLC6A5, NRXN2, SRGAP2B, ZP2, EPB41, SLC8A2, LHX1, PSD3, PCDHAC2, PRSS51, AKAIN1, GPR137C, KCNT1, VSX1, RAB3IP, DNM3, OR1F1, EGR4, MTCL2, PLEKHD1, PCDHA13,
ALS2, GRM4, CHD7, OPCML, FAT2, CALN1, ELAVL3, FSTL5, SYT4, MYT1, HECTD4, PCDHGC4, PAK5, PTPN4, DISP2, GALNT13, ANK3, EN2, SYT2, DHDDS, PCDHA5, TIAM1, CLVS2, ARFGEF3, KCNC1,
PCLO, KCND2, NRXN3, SYT9, NEUROD1, NREP, ZBTB18, ZIC5, GPR83, FAM131B, CBLN1, GRM1, CDH22, PAX6, NEUROD2, SCN2A, STXBP5L, CHN2, DIRAS2, CPLX4, GPR158, ETV1, PCDHA11, SRRM3, MEGF11
